Pathway: Hedgehog signaling pathway
Species: Rattus norvegicus
Database: Wikipathways, Enrichment Map gene sets
Identifier: WP574

Genes (15):
- Smo (smoothened, frizzled class receptor)
- Cdk1 (cyclin-dependent kinase 1)
- Dyrk1a (dual specificity tyrosine phosphorylation regulated kinase 1A)
- Sap18 (Sin3A associated protein 18)
- Ski (Ski proto-oncogene)
- Hhip (Hedgehog-interacting protein)
- Gli1 (GLI family zinc finger 1)
- Gli3 (GLI family zinc finger 3)
- Ptch1 (patched 1)
- Shh (sonic hedgehog signaling molecule)
- Crebbp (CREB binding lysine acetyltransferase)
- Igf2 (insulin-like growth factor 2)
- Ccnb1 (cyclin B1)
- Sufu (SUFU negative regulator of hedgehog signaling)
- Gli2 (GLI family zinc finger 2)
